Organism: Homo sapiens
Source: Harmonizome dataset DisGeNET Gene-Disease Associations
Set type: disease
Association: gene-disease associations curated from genetic association studies
Measurement: genetic association by data aggregation from genome-wide association and other genetic association studies

Genes (60):
ACHE, ADRA1D, ALDH7A1, ARX, B3GNT2, CACNA1A, CACNA1G, CACNB4, CDKL5, CHD2, CPLX1, CSTB, CYP2C19, E2F1, EPHA5, EPM2A, FOXG1, FOXM1, GABRA1, GABRA2, GABRB3, GABRD, GABRG2, GAPDH, GPHN,
GPR55, IGF1, KCNQ2, KCNQ3, LOC101060233, MECP2, MTOR, OPN1MW, OPN1MW2, PCDH19, PMP22, POLG, POMC, PRRT2, PVALB, QTGAL, RAPGEF2, RPS19, SAMD12, SCN1A, SCN1B, SCN2A, SCN2B, SCN7A, SCN8A,
SCN9A, SLC12A2, SLC12A5, SLC2A1, SST, STXBP1, TLR1, TNRC6A, TSPYL4, VIP

Gene list: Infantile Severe Myoclonic Epilepsy
Link: https://www.disgenet.org/browser/0/1/0/C0751122
